Organism: Xenopus tropicalis
Source: Gene Ontology annotations
Aspect: cellular component
Evidence codes: IBA biological aspect of ancestor

Genes annotated directly (1):
- gemin7 (gem nuclear organelle associated protein 7): part of, IBA

Further genes annotated to more specific terms (62):
- cd2bp2 (CD2 (cytoplasmic tail) binding protein 2)
- cfap410 (cilia and flagella associated protein 410)
- clns1a (chloride channel, nucleotide-sensitive, 1A)
- ddx20 (DEAD-box helicase 20)
- eftud2 (elongation factor Tu GTP binding domain containing 2)
- fmr1 (fragile X messenger ribonucleoprotein 1)
- gemin2 (gem nuclear organelle associated protein 2)
- gemin4 (gem nuclear organelle associated protein 4)
- gemin5 (gem nuclear organelle associated protein 5)
- gemin6 (gem nuclear organelle associated protein 6)
- gemin8 (gem nuclear organelle associated protein 8)
- htatsf1 (HIV-1 Tat specific factor 1)
- lsm1 (LSM1 homolog, mRNA degradation associated)
- lsm11 (LSM11, U7 small nuclear RNA associated)
- lsm2 (LSM2 homolog, U6 small nuclear RNA and mRNA degradation associated)
- lsm3 (LSM3 homolog, U6 small nuclear RNA and mRNA degradation associated)
- lsm4 (LSM4 homolog, U6 small nuclear RNA and mRNA degradation associated)
- lsm5 (LSM5 homolog, U6 small nuclear RNA and mRNA degradation associated)
- lsm6 (LSM6 homolog, U6 small nuclear RNA and mRNA degradation associated)
- lsm8 (LSM8 homolog, U6 small nuclear RNA associated)
- luc7l (LUC7-like)
- luc7l2 (LUC7-like 2 pre-mRNA splicing factor)
- luc7l3 (LUC7-like 3 pre-mRNA splicing factor)
- phf5a (PHD finger protein 5A)
- prpf18 (pre-mRNA processing factor 18)
- prpf3 (pre-mRNA processing factor 3)
- prpf31 (pre-mRNA processing factor 31)
- prpf39 (pre-mRNA processing factor 39)
- prpf39.2 (PRP39 pre-mRNA processing factor 39 homolog, gene 2)
- prpf4 (pre-mRNA splicing tri-snRNP complex factor PRPF4)
- prpf40a (pre-mRNA processing factor 40 homolog A)
- prpf40b (pre-mRNA processing factor 40B)
- prpf6 (pre-mRNA processing factor 6)
- prpf8 (pre-mRNA processing factor 8)
- rbmx2 (RNA binding motif protein X-linked 2)
- sart1 (SART1, U4/U6.U5 tri-snRNP-associated protein 1)
- sf3a1 (splicing factor 3a subunit 1)
- sf3a2 (splicing factor 3a subunit 2)
- sf3b1 (splicing factor 3b subunit 1)
- sf3b2 (splicing factor 3b subunit 2)
- sf3b3 (splicing factor 3b subunit 3)
- sf3b4 (splicing factor 3b subunit 4)
- sf3b5 (splicing factor 3b subunit 5)
- snrnp200 (small nuclear ribonucleoprotein, U5 200kDa subunit)
- snrnp40 (small nuclear ribonucleoprotein, U5 40kDa subunit)
- snrnp70 (small nuclear ribonucleoprotein, U1 70kDa subunit)
- snrpa (small nuclear ribonucleoprotein polypeptide A)
- snrpa1 (small nuclear ribonucleoprotein polypeptide A')
- snrpb (small nuclear ribonucleoprotein polypeptides B and B1)
- snrpb2 (small nuclear ribonucleoprotein polypeptide B)
- snrpc (small nuclear ribonucleoprotein polypeptide C)
- snrpd1 (small nuclear ribonucleoprotein D1 polypeptide)
- snrpd2 (small nuclear ribonucleoprotein D2 polypeptide)
- snrpe (small nuclear ribonucleoprotein polypeptide E)
- snrpf (small nuclear ribonucleoprotein polypeptide F)
- snrpg (small nuclear ribonucleoprotein polypeptide G)
- snu13 (small nuclear ribonucleoprotein 13)
- strap (serine/threonine kinase receptor associated protein)
- txnl4a (thioredoxin like 4A)
- txnl4b (thioredoxin like 4B)
- zmat2 (zinc finger matrin-type 2)
- znf608 (zinc finger protein 608)

GO term: Sm-like protein family complex
A protein complex containing members of the Like-Sm family of proteins, which includes both the Sm proteins and the Lsm proteins, and which generally form hexameric or heptameric ring structures which bind to RNA. While some of these ring complexes may form independently of RNA, many only form in association with their target RNA. In addition to Lsm-family proteins, many of these complexes contain additional protein members. Members of this family of complexes include the snRNPs which comprise the majority of the spliceosome. Others are involved in the 5' to 3' degradation pathways of mRNAs in the cytoplasm and of unspliced transcripts in the nucleus, as well as other diverse roles.
Identifier: GO:0120114
Parent terms: is a protein-containing complex
Child terms with annotated genes: small nuclear ribonucleoprotein complex (52); SMN complex (8); pICln-Sm protein complex (5); SMN-Sm protein complex (11); Lsm2-8 complex (3); Lsm1-7-Pat1 complex (4)
